# Processing of Intronless Pre-mRNAs

Organism: Homo sapiens
Source: miEAA, miRPathDB Reactome mature

microRNAs (6):
hsa-miR-4483 hsa-miR-24-3p hsa-miR-1293 hsa-miR-378a-3p hsa-miR-1-3p hsa-miR-92a-1-5p
